KRT84 (Homo sapiens): relations recorded in curated interaction databases

KRT84 interacts with CBL (BioGRID) [PMID 19380743]; CCDC8 (BioGRID) [PMID 24711643]; CFTR (IntAct) [PMID 31324722]; CHD3 (BioGRID) [PMID 28977666]; CHD4 (BioGRID) [PMID 28977666]; CUL3 (IntAct/BioGRID) [PMID 21145461]; CYLD (BioGRID) [PMID 27591049]; DDX24 (BioGRID) [PMID 35864588]; DDX39B (BioGRID) [PMID 32989256]; FHIP2A (IntAct) [PMID 34882091]; GAN (BioGRID) [PMID 26460568]; HEXIM1 (BioGRID) [PMID 29845934]; KATNIP (IntAct) [PMID 26714646]; METTL3 (IntAct/BioGRID) [PMID 29507755]; NEURL4 (IntAct) [PMID 29426014]; NHLRC2 (BioGRID) [PMID 31594818]; SLX1A (IntAct) [PMID 19596235]; SLX1B (IntAct) [PMID 19596235]; STARD8 (IntAct/BioGRID) [PMID 32203420]; USP37 (IntAct/BioGRID) [PMID 19615732].